# middle ear morphogenesis

Organism: Homo sapiens
Source: Gene Ontology annotations
Aspect: biological process
Evidence codes: IEA electronic annotation; IMP mutant phenotype; ISS sequence or structural similarity

The process in which the anatomical structures of the middle ear are generated and organized. The middle ear is the air-filled cavity within the skull of vertebrates that lies between the outer ear and the inner ear. It is linked to the pharynx (and therefore to outside air) via the Eustachian tube and in mammals contains the three ear ossicles, which transmit auditory vibrations from the outer ear (via the tympanum) to the inner ear (via the oval window).

Genes annotated directly (6):
- TBX1 (T-box transcription factor 1): involved in, ISS
- GSC (goosecoid homeobox): involved in, ISS; IEA
- NOG (noggin): involved in, IMP PMID:10080184
- OSR1 (odd-skipped related transcription factor 1): involved in, ISS; IEA
- EDNRA (endothelin receptor type A): involved in, IEA
- OSR2 (odd-skipped related transciption factor 2): involved in, ISS

Identifier: GO:0042474
Parent terms: is a embryonic morphogenesis; part of ear morphogenesis
